# KCNIP2

Organism: Homo sapiens
Source: miEAA, miRTarBase mature

microRNAs (10):
- hsa-miR-6770-5p
- hsa-miR-1253
- hsa-miR-4676-5p
- hsa-miR-4786-3p
- hsa-miR-1825
- hsa-miR-6858-3p
- hsa-miR-575
- hsa-miR-4480
- hsa-miR-3194-5p
- hsa-miR-4251
